GO term: quaternary ammonium group binding
Species: Macaca mulatta
Database: Gene Ontology annotations
Description: Binding to a quaternary ammonium group, including glycine betaine, choline, carnitine and proline. A quaternary ammonium group is any compound that can be regarded as derived from ammonium hydroxide or an ammonium salt by replacement of all four hydrogen atoms of the NH4+ ion by organic groups.
Identifier: GO:0050997
Synonyms: quaternary amine binding
Parent terms: is a small molecule binding
Child terms with annotated genes: thiamine pyrophosphate binding (9); phosphatidylcholine binding (26)
Aspect: molecular function
Evidence codes: IEA electronic annotation

Genes annotated directly (2):
- PITPNA (phosphatidylinositol transfer protein alpha): enables, IEA
- PITPNB (phosphatidylinositol transfer protein beta): enables, IEA

Further genes annotated to more specific terms (33):
- RPE65 (retinoid isomerohydrolase RPE65)
- GPR12 (G protein-coupled receptor 12)
- PLTP (phospholipid transfer protein)
- APOA5 (apolipoprotein A5)
- CETP (cholesteryl ester transfer protein)
- A0A5F8ADS5
- DHTKD1 (dehydrogenase E1 and transketolase domain containing 1)
- ABCA1 (ATP binding cassette subfamily A member 1)
- HACL1 (2-hydroxyacyl-CoA lyase 1)
- JCHAIN (joining chain of multimeric IgA and IgM)
- TKTL1 (transketolase like 1)
- SCARB2 (scavenger receptor class B member 2)
- HACL2 (2-hydroxyacyl-CoA lyase 2)
- ESYT1 (extended synaptotagmin 1)
- PCYT1A (phosphate cytidylyltransferase 1A, choline)
- PITPNM1 (phosphatidylinositol transfer protein membrane associated 1)
- PCTP (phosphatidylcholine transfer protein)
- ESYT3 (extended synaptotagmin 3)
- OGDH (oxoglutarate dehydrogenase)
- APOA4 (apolipoprotein A4)
- GPR119 (G protein-coupled receptor 119)
- RASGRP1 (RAS guanyl releasing protein 1)
- OGDHL (oxoglutarate dehydrogenase L)
- TKTL2 (transketolase like 2)
- PCYT1B (phosphate cytidylyltransferase 1B, choline)
- CHMP2A (charged multivesicular body protein 2A)
- NF1 (neurofibromin 1)
- VDAC2 (voltage dependent anion channel 2)
- SEC61A2 (SEC61 translocon subunit alpha 2)
- TKT (transketolase)
- ESYT2 (extended synaptotagmin 2)
- APOA2 (apolipoprotein A2)
- PITPNM2 (phosphatidylinositol transfer protein membrane associated 2)
